microRNA set: sodium ion transmembrane transport
Species: Mus musculus
Database: miEAA, miRPathDB GO Biological process mature

microRNAs (5):
mmu-miR-412-3p, mmu-miR-471-3p, mmu-miR-3097-5p, mmu-miR-1983, mmu-miR-1b-3p
